Organism: Drosophila melanogaster
Source: FlyBase gene groups

Dna-(apurinic or apyrimidinic site) lyases (DAPLYA) (4):
RpS3, Ogg1, AlkB, Nthl1

5'-deoxyribose-5-phosphate lyases (5D5PLYA) (2):
Irbp, PolQ

Carbon-oxygen lyases, acting on phosphates (COLYAP) (2):
- CG8745 (uncharacterized protein)
- pr (purple)

Hydro-lyases (HLYA) (43):
Hacd2, CG11134, CG14881, CAH1, CAHbeta, HIPP1, Eno, Hacd1, CARPA, Naxd, CG8778, CAH14, Mfe2, Fum2, CAH2, Fum3, CARPB, CAH16, mAcon2, Fum4, CAH3, Uros1, Gmd, CAH4, Pbgs,
Irp-1B, Mtpalpha, CAH7, Echs1, CG6984, CAH13, CAH8, CG2794, CAH15, Uros2, Pcd, CAH5, CAH9, Irp-1A, CAH6, Fum1, mAcon1, Cbs

Gene group: Carbon-oxygen lyases (COLYA)
Identifier: FBgg0000829
Parent terms: subgroup of Lyases (LYA)
Child terms with annotated genes: Dna-(apurinic or apyrimidinic site) lyases (DAPLYA) (4); 5'-deoxyribose-5-phosphate lyases (5D5PLYA) (2); Carbon-oxygen lyases, acting on phosphates (COLYAP) (2); Hydro-lyases (HLYA) (43)
